microRNA set: NONHSAG034603
Species: Homo sapiens
Database: miEAA, NPInter mature

microRNAs (3):
- hsa-miR-29a-5p
- hsa-miR-29b-2-5p
- hsa-miR-382-5p
